# URYDR(WBbt:0004922)

Organism: Caenorhabditis elegans
Source: WormEnrichr library Anatomic Associations WormBase 2018
Set type: genes associated with an anatomical structure

Genes (9):
dkf-2, eat-4, glr-1, glr-5, lgc-53, pdfr-1, ser-1, tol-1, vab-3
